# regulation of protein modification process (GO:0031399)

Organism: Caenorhabditis elegans
Source: WormEnrichr library GO Biological Process GeneRIF Predicted zscore
Set type: genes predicted for the term from their co-expression with genes already linked to it

Genes (200):
gsox-1, kle-2, snpc-1.4, eri-1, Y57A10A.1, glh-3, gei-14, asps-1, fan-1, Y50D4A.1, tpp-2, C50F2.2, mbtr-1, sin-3, heri-1, pig-1, rod-1, set-24, tbck-1, mip-2, dscc-1, npp-21, bath-34, zyg-9, npp-6,
Y37H2A.18, him-1, icp-1, nefr-1, smc-4, clsp-1, rcor-1, F56D2.2, coh-3, mcm-7, gei-6, gip-2, mtr-4, zen-4, bmk-1, nol-9, usp-48, mog-7, tftc-3, F57C9.4, pigg-1, C34C12.2, fcd-2, ndc-80, H04D03.2,
knl-2, drh-3, snpc-4, top-2, pold-1, set-5, atl-1, sna-2, syf-3, K06B9.4, thoc-2, capg-1, ubr-5, hcp-4, smc-3, herd-1, hcp-1, smc-5, B0001.2, hel-1, glp-1, Y57A10A.4, nfx-1, C50B6.3, exo-1,
spdl-1, smgl-2, F19F10.11, stip-1, secs-1, rad-54.L2, btf-1, htp-3, ints-7, cec-6, duo-3, rrf-3, C27F2.7, mut-7, msh-5, drsh-1, nop-1, rmh-1, B0205.1, npp-10, mdf-1, nmy-2, npp-15, aap-1, him-17,
brf-1, aspm-1, C30G12.6, gpr-2, emb-5, cdc-5L, C49F5.6, orc-4, polq-1, ddx-19, lin-54, ztf-1, scc-3, ints-4, smc-6, dcr-1, cdt-2, hsr-9, sgo-1, ctf-4, cep-1, athp-2, cku-70, ccep-97, rpb-2,
nfi-1, C28A5.1, scc-1, hrpk-2, sftb-1, wago-1, gon-14, ctf-18, gon-4, set-21, uri-1, dsh-2, bltp-2, set-14, cyk-4, unc-59, ythc-2, pole-1, C08H9.16, citk-2, C08F8.3, hcp-6, rad-50, mes-4, msh-6,
fbxa-206, cas-2, Y57A10A.8, bath-30, mre-11, F55A11.4, klp-19, rif-1.1, mat-1, bath-7, hcf-1, lex-1, vrk-1, jhdm-1, pold-2, gldr-2, ani-1, spd-5, isw-1, rtel-1, duo-1, swsn-7, shq-1, dna-2, plk-1,
dog-1, hcp-2, dsb-2, brc-1, R119.1, D2005.4, tbcd-1, ztf-8, clk-2, lin-49, R144.10, K05C4.4, wee-1.3, apc-1, ulp-1, efl-1, Y34D9A.3, spr-5, T26A5.2, F52C6.3, hira-1, Y110A7A.9, C16C8.21, tim-1, met-2
